Organism: Homo sapiens
Source: miEAA, GO Annotations indirect mature

microRNAs (19):
hsa-miR-4763-3p, hsa-miR-34a-5p, hsa-miR-1286, hsa-miR-3688-5p, hsa-miR-92a-3p, hsa-miR-26b-5p, hsa-miR-4474-3p, hsa-miR-6861-3p, hsa-miR-4736, hsa-miR-186-5p, hsa-miR-513a-3p, hsa-miR-891a-3p, hsa-miR-133a-3p, hsa-miR-1468-5p, hsa-miR-7150, hsa-let-7b-5p, hsa-miR-133b, hsa-miR-1207-5p, hsa-miR-7108-5p

microRNA set: glutathione derivative biosynthetic process (GO:1901687)
